Organism: Homo sapiens
Source: miEAA, NPInter precursor

microRNAs (1):
- hsa-mir-421

microRNA set: LAMTOR4
